Organism: Canis lupus familiaris
Source: Gene Ontology annotations
Aspect: biological process
Evidence codes: IEA electronic annotation

Genes annotated directly (2):
- CITED1 (Cbp/p300 interacting transactivator with Glu/Asp rich carboxy-terminal domain 1): involved in, IEA
- STAT4 (signal transducer and activator of transcription 4): involved in, IEA

Further genes annotated to more specific terms (15):
- IL6 (interleukin 6)
- SMAD4 (SMAD family member 4)
- YAP1 (Yes1 associated transcriptional regulator)
- ST18 (ST18 C2H2C-type zinc finger transcription factor)
- RELA (RELA proto-oncogene, NF-kB subunit)
- SBNO2 (strawberry notch homolog 2)
- ST3GAL6 (ST3 beta-galactoside alpha-2,3-sialyltransferase 6)
- IL6R (interleukin 6 receptor)
- FER (FER tyrosine kinase)
- SPI1 (Spi-1 proto-oncogene)
- STAT3 (signal transducer and activator of transcription 3)
- JAK1 (Janus kinase 1)
- CTR9 (CTR9 homolog, Paf1/RNA polymerase II complex component)
- IL6ST (interleukin 6 cytokine family signal transducer)
- PHB1 (prohibitin 1)

GO term: response to interleukin-6
Any process that results in a change in state or activity of a cell or an organism (in terms of movement, secretion, enzyme production, gene expression, etc.) as a result of an interleukin-6 stimulus.
Identifier: GO:0070741
Synonyms: response to IL-6
Parent terms: is a response to cytokine
Child terms with annotated genes: cellular response to interleukin-6 (15)
